Transcription factor: MYOD1 (myogenic differentiation 1)
Species: Homo sapiens
Database: TFLink, small-scale evidence

Targets (3):
- ACACB (acetyl-CoA carboxylase beta): chromatin immunoprecipitation assay, electrophoretic mobility shift assay, inferred by curator [GTRD, HTRI, ReMap, TRRUST]; PMID 29126285, 27924024, 29087512, 22900683, 11076940
- HBEGF (heparin binding EGF like growth factor): chromatin immunoprecipitation assay, inferred by curator [GTRD, ReMap, TRRUST]; PMID 29087512, 22641673, 29126285, 27924024
- SLC9A2 (solute carrier family 9 member A2): chromatin immunoprecipitation assay, inferred by curator [GTRD, TRRUST]; PMID 27924024, 29087512, 11254504
